Organism: Homo sapiens
Source: miEAA, miRTarBase mature

microRNAs (8):
- hsa-miR-1470
- hsa-miR-4287
- hsa-miR-4667-3p
- hsa-miR-4685-3p
- hsa-miR-4715-3p
- hsa-miR-4780
- hsa-miR-623
- hsa-miR-6780b-3p

microRNA set: MAGEB10
